# TLR8-BAFF network (M25)

Organism: Homo sapiens
Source: Blood transcription modules (Li and others, 2014)

Genes (10):
- AP1S2 (adaptor related protein complex 1 subunit sigma 2)
- ASGR1 (asialoglycoprotein receptor 1)
- ASGR2 (asialoglycoprotein receptor 2)
- BCL6 (BCL6 transcription repressor)
- IL1R2 (interleukin 1 receptor type 2)
- PCTP (phosphatidylcholine transfer protein)
- SLC40A1 (solute carrier family 40 member 1)
- TBXAS1 (thromboxane A synthase 1)
- TLR8 (toll like receptor 8)
- TNFSF13B (TNF superfamily member 13b)
